Gene list: GOBP_DEFENSE_RESPONSE_TO_OTHER_ORGANISM
Species: Mus musculus
Database: MSigDB 2026.2.Mm, GO biological process
Description: defense response to other organism
Exact source: GO:0098542

Members (1133):
Pf4, Ccdc134, Nfkbil1, Gbp2, Casp4, Ulbp1, Mmp2, Itch, Mapk11, Il6, Defb15, Apol11a, Vamp8, Atg14, Tmem126a, Apcs, Nfkbiz, Mif, Serpinb9g, Adamts13, Mbl1, Irak3, Ear1, Polr3f, Fam3a,
Otud4, Ifitm7, Cd14, H2bc21, Ifna13, Hexim1, Ins2, Sirt2, Cd37, Pdpk1, Casp6, Klrc1, Trim43a, Gm12610, Cx3cr1, Sh2d1b2, Txk, Ube2w, Stat2, C8b, Ifngr2, Tifa, Defa27, Plscr1, Kng2,
Defb34, Gzmk, S100a8, Slc15a2, Ikbke, Abhd17a, Il4, Lamp1, Hdac6, Tlr6, Defa23, Oas2, Pycard, Gm17416, Rnf115, Stxbp4, Tigit, Ddx41, Lrrd1, Peli2, Dab2ip, Defb18, Xcl1, Oas1f, Elp6,
Chuk, Gfi1, Hpx, Ciita, Myd88, Mavs, Sfn, Nos2, Fgr, Wfdc15b, Fam120a, Masp2, Eif4e2, Gimap5, Ifi209, Mptx2, Akap1, Ppp1r14b, Rab11fip5, Nras, Ccl27a, Ccl21a, Calm1, Tnf, Ndufs4,
Gch1, Ear6, Wdfy1, Nectin2, Ccl1, Bcl3, Tlr12, Adam15, Nr1h4, Ptx3, Il23r, Klk5, Wfdc11, Ifnlr1, Oas1a, Fbxl2, Trim21, Ufl1, Ang6, Actg1, Cd300c2, Tyk2, Ccl24, Bpifb1, Map3k7,
Wap, Rfpl4, Tarbp2, Ppt1, Stxbp3, Lrsam1, Rnf39, Cgas, Stx8, U90926, Cd300lf, Fbxo9, Il21, Stxbp1, Pik3c3, Rab13, Gbp5, H2-Q7, Defa24, Ifi204, Umod, Trim43c, Lag3, Cd244a, Ncf1,
Ranbp2, Klrc3, Clec4d, Trim3, Ang, Rnase6, Hsp90aa1, Zdhhc1, Stat1, Mapkapk2, Epx, F2rl1, Nub1, Ifna2, Defb11, Gigyf2, Unc13d, Prmt5, Defb45, Cep63, Rab43, Wipi2, Hc, Nfkbia, Acod1,
Slk, Oasl2, Defa21, Alpk1, Serpinb9f, Sp100, Ifit2, Sqstm1, Lep, Tyro3, Tomm70a, Gapdh, Ccl25, Grb2, N4bp3, Cav1, Defa25, Kcnk6, Raet1d, B2m, Trim38, Rigi, Hspa1b, Ifnab, Zfp697,
Gm4841, Flnb, Cr2, Ifit1bl1, Serping1, Nt5c2, Sec61a1, Znrf1, Crk, Nlrp10, H2bc14, Leap2, Xrcc6, Trim28, Defb19, Epg5, Tlr3, Cul5, Fpr2, H2bc9, Lgals3, Fcer1g, Dapk1, Actr3, Brcc3,
Polr3a, Usp10, Ifne, Rftn1, Tspan32, Naglu, Kcnk13, Slpi, Rad50, Nlrp4c, Ccl5, Trim72, Pml, Ppl, Mid2, Ecsit, Defb1, Ifna16, Clpb, Sprr2a1, Ifnl2, Il12a, Pik3ap1, H2-M3, Galp,
Tifab, Tirap, Rnaset2b, Lpo, Ifitm1, Nmb, C8g, Klrb1f, Rnf185, Csnk1a1, Npy, Defb22, Klrb1, Trim30c, Trim69, Rab7b, Nlrc3, Xrcc5, Ifih1, Ccl11, Smim30, Apol10a, Pcbp2, Serpinb9d, Defa29,
Zdhhc4, Brcc3dc, Xiap, Ipo7, Ppp1r14bl, Rasgrp4, Trim13, Drd2, Ifngr1, Fgb, Ube2l6, Jak1, Rpl30, Defb39, Defb25, Ang5, Trim43b, Slamf8, Ppbp, Rela, Irf9, Parp9, Masp1, Pla2g5, Marchf5,
Prkd1, Spsb3, Rnf170, Wfdc15a, Kif5b, Ccl7, Trim6, Vamp4, Abcc1, Lrrc15, Il4ra, Ywhae, Ifi213, C6, Src, Hspa1a, Rab2b, Ass1, Lyar, Trim68, Dhx16, Irf2, Ddx56, Atg16l1, Trim63,
Igf2, Rbx1, H2bc12, Pum2, Mcoln1, Bpi, Trim58, Iigp1, Plscr2, Vnn1, Colec10, Nlrp3, Mir511, Defa41, Cldn1, Trim15, Lcn2, Rb1cc1, Klrb1c, Cd74, Defb38, Ang4, Trex1, Wfdc9, Sting1,
Polr3c, F830016B08Rik, Gm5431, Trim44, Rnaset2a, Ins1, Ddb1, Capg, Armh3, Enpp3, Rnase2b, Trafd1, Stx11, Gramd4, Tlr13, S100a14, Mul1, Rnf31, Batf2, Gbp7, Ccl17, Ccl28, Tlr1, Nlrp4b, Frk,
Dpp9, H2bc22, Rictor, Zcchc3, Tfeb, Ube2n, Ly6e, Ikbip, Nfkb1, Triml1, Trim25, Uba7, Ltf, Cd300c, Ppp2r3c, Irak4, Cfi, Sdhaf4, Pla2g1b, Cfp, Gusb, Traf3ip3, Tnip3, Atg5, S100a9,
Wnt5a, Dusp10, Usp20, Trim12a, Irak2, Atf3, Inpp5d, App, Trim56, Mefv, H2bc18, Pja2, Gimap3, Trim30d, Dhx15, Irf1, Slc30a8, C1qbp, Kctd9, Trim8, Jak2, Phb2, Ifi207, Snca, Pik3r6,
Map2k6, Pla2g6, C8a, Ifna1, Usp27x, Apobec3, Cst9, Traf3, Defa22, Sfpq, Eprs1, Ccl21b, Lgr4, Gapdhrt2, Serinc3, Tax1bp1, Evl, Ccl4, Hrg, Otop1, Il1rl2, Nlrc4, Nploc4, Trim17, Cd274,
Ythdf2, Zdhhc5, Lats1, Uap1, Gzmb, Ccl20, Pomc, Ch25h, Cybb, Defa20, Sh2d1a, Cxcl15, Trim26, Irgm2, Mmp7, Ralb, Wfdc3, Mfhas1, Defa30, Cul1, Cpt1a, Ptpn22, Aif1, Marchf2, Il12b,
Cnot7, Apoa4, Setd2, Gsn, Kif16b, Slc26a6, Gbp4, Ccdc88b, Smpdl3b, Ogt, Pgc, Ccl19, Fosl2, Aurkb, Defb41, Ifnar1, Zdhhc11, Ripk2, Batf, Card9, Gbp2b, Trim41, Lbp, Ear14, Romo1,
Ap1g1, Defb21, Serpinb9e, Ankrd17, Cd36, Slc15a4, Nlrp1b, Reg3b, Senp7, Adm, Zswim8, Coro1a, Ifna12, Pik3cb, Tlr11, Gkn2, Usp38, Ifna9, Defb40, Sin3a, Herc6, Ly96, Lgals4, Myo18a, Edn1,
Stmp1, Ubqln1, Cd2, Ly86, Ptpn2, Pglyrp3, Becn1, Reg1, Hmgb1, Ifi203, Erbin, Klrd1, Rpl13a, Usp17le, Defb42, Il12rb1, Plekhm2, Fau, Ifitm3, C9, Ear2, Nod2, Klrk1, Cd86, Defb35,
Calcoco2, Ifna14, Nlrp9b, Star, Defb23, Cyld, Isg15, Ywhaz, Lrrc14, Trem3, Ifnl3, H2bc3, Dao, Il17a, Ighg1, Scimp, Nlrp1a, Optn, Gzmc, Was, Smarca5, Slc11a1, Cdc37, Clec7a, Nectin4,
Usp29, Cfh, Cxcl12, Hcst, Smurf1, Cybc1, Cd40, Kcnj8, Cd160, Ifnk, Bpgm, Serpinb9, Atad3a, Trim32, Ifi205, Esr1, Ifi214, Hamp2, Malt1, Eif2ak2, Fasl, Csprs, Defa5, Srebf1, Map3k20,
Defb20, Xpnpep1, Vim, Samhd1, Ifi208, Akt1, Oas1d, Trim34a, Wfdc16, Ythdf3, Sec14l1, Nmbr, Cxcl16, Banf1, Prdx1, Defb37, Nedd4, Tab1, Ighg2b, Clec5a, Smpd1, Pglyrp4, Klrb1a, Nfe2l2, Pld4,
Aim2, Dhx9, Nagk, Rtn4, Tnfaip3, Serpinb1a, Tlr7, Cdc42ep2, Trim10, Inhca, Msr1, Tap1, Rnf34, Rel, Atg9a, Cul4a, Or6a2, Smpdl3a, Tbk1, Trim5, Prkce, Ccl12, Gm6377, Fcnb, Gpr146,
Skp2, Nono, Defb8, Ifit1, Zfp809, Tlr4, Ticam1, Cdc42ep4, Adam8, Ttll12, Mbl2, Bid, Rnf220, Pum1, Rps6ka3, Ifi35, Pqbp1, Cxcl10, Slc19a1, Wfdc2, Il31ra, Ddx3x, Vav1, Myo1f, Tasl,
Ifit3, Irf4, Hamp, Cfb, Tril, Mre11a, Appl1, Slamf6, Susd4, Cd47, Letmd1, Cxcl14, Akirin2, Gm13271, Mptx1, Colec11, Ubr4, Cxcl13, Igha, Nmi, Tap2, Usp18, Hspa8, Cd96, Cd300e,
Calm3, Ppp2ca, Ifna15, Gfer, Usp50, Zdhhc3, Rarres2, Nqo1, Tnip1, Ctsg, Defa31, Lgals9, Clec2d, Nop53, Polr3g, Zbp1, Mapk3, Nppb, Il18rap, Defb29, Irf8, Gnas, Riok3, Nlrp4f, Cactin,
Gimap6, Tlr5, Parp1, Vamp3, Lrch4, Irak1, Trf, Ipo5, Tslp, Il18, Camp, Plcg2, Hmgn2, Fcgr4, Oas3, Cxcl5, Fam118b, Mapk14, Atg7, Traf6, Dpp4, Rnf213, C7, Trim39, Bpifa1,
Sarm1, Mndal, Lyn, Pik3r1, Ceacam1, Smad6, Pvr, C1s2, Calm2, Trim62, Elane, Nek9, Hsp90b1, Klri2, Serpinb9c, Apol9b, Polr3b, Ptpn6, Hmgb2, Defb2, Lacc1, Ighg3, Nck1, Ifitm6, Ttc4,
Ifi211, Tlr8, Tmeff1, Rnf135, Cdc42, Serinc5, Prkra, Gsdmd, Ivl, Cul3, Bpifa5, Slc22a5, Oas1c, Tspan6, Ifnar2, Ccl3, Gbp10, C4a, Tnip2, Bspry, Ap3b1, Steep1, Slc46a2, Cd226, Fosl1,
Ankhd1, Ifitm2, Cadm1, Defa28, Stx4a, Vsig4, Ubd, Clnk, Washc4, Triml2, Trim35, Nts, Fam3d, Il17f, Gps2, Trim11, Ccl2, Vps26b, Cfd, Klrb1b, Myo1c, Ticam2, Ube2f, Fga, Defa40,
H60b, Spag11a, Zyx, Nlrp4a, Rab20, Wfdc21, Atat1, Atg12, Clec4n, Lrrfip2, Dmbt1, Pim1, Rpl39, Serpinb9b, Relb, Defb26, Oasl1, Oas1h, F2, Mtor, Defb28, Adar, Mettl3, Ifit3b, Ifnb1,
Trim7, Oas1e, Tgtp2, Clec12b, Gm13283, Zdhhc9, Krt6a, Cyp27b1, Lrrc19, Gata6, Trim80, Irf3, Ifng, Ccl8, Ifna7, Defb12, Rsad2, Hspd1, Defa35, Btk, Gdi1, Ppp3cb, Enpp1, Lgals8, Wfdc13,
Mpeg1, Traf2, Zg16, Pld3, Garin5a, Klrc2, Il33, Parp14, Lamp2, Muc19, Trim27, Igtp, Ifi206, Bst2, Nbn, Gm13275, Trim14, Trim40, Defa2, Trim30b, Pbld1, Arrb2, Sirpa, Syncrip, Nod1,
Cldn2, Nr1h3, Zdhhc18, Matr3, Trim34b, Tgtp1, Bcl10, Reg3a, Raet1e, Msrb1, Appl2, Irf5, Pparg, Gbp9, Spi1, Nr1d1, Pde12, Zdhhc12, Cptp, Spon2, Dus2, Ifna11, A2m, Hras, Kng1,
Nkg7, Slc15a3, Ccl26, Ptprs, Mrc1, Arf6, Dhx33, Hcfc2, Gapdhrt, Trim75, Ifna4, Il36rn, Znrf4, Tmem120a, Klk7, Pikfyve, Krt1, Map2k3, Cxcl9, C2, Cd200, Trem2, Kat5, Ssc5d, Dapk3,
Morc3, Defb36, Defb30, Casp8, Calhm6, Reg3g, Vip, Cd300ld3, Ighm, Treml4, Peli1, C1qtnf4, Slc22a21, Cyba, Fcna, Defb9, Tgfb1, Klri1, Kynu, Daxx, Ifna6, Smurf2, Serpinb9h, Gbp3, Ccdc92,
Aqp4, Lrp8, Dtx4, H2bc26, Gbp8, Ppp6c, Tlr2, Rnf7, Sftpd, Clec4a2, Dpp8, Tlr9, Peli3, Rasgrp1, Lyst, N4bp1, Trim60, Defa26, Defa3, Fadd, Znfx1, Trim65, H60c, Nlrp6, Ccl6,
Cd300a, C1s1, Ffar2, Mapk8, Ear10, Otulin, Trim12c, Defa34, Rnf125, Tac1, Stat5b, Pbld2, Ighe, Inava, Stxbp2, 9930111J21Rik1, Egfr, Trim30a, Rnf144a, Trim54, Gpatch3, Polr3d, Pepd, Ubl7, Actr2,
Ube2k, Ccl22, Pglyrp1, Snx3, Arl8b, Cmtm7, Med1, Cx3cl1, Ddx39a, C4b, Defb10, Havcr2, Gpr108, Unc93b1, Lats2, Abhd8, Syk, Epsti1, Usp15, Ninj1, Rab11fip2, Trim59, Duox1, Cfhr4, Trim31,
Wfdc12, Rbm47, Gm5849, Gm12185, Jchain, Trim50, Apoe, Ang2, Grn, Rnf19b, Arih2, Ddx60, Trp53, Gbp6, Clec4e, Ighg2c, Aars2, Lsm14a, Nlrx1, C3, Pspc1, Phb1, Crtam, Ereg, Reg2,
Klre1, Kat2a, Dcst1, Lcn10, Arg1, Sh2d1b1, Mark4, Dnaja3, Hdac4, Rab12, Evpl, Usp44, Rps19, Mapkapk3, Ptgs2os, H2bc27, Rbm14, Nlrp4e, Casp1, Ufd1, Dhx35, Gm13276, Il10, Dhx58, Irgm1,
Camk2a, Rps6kb1, Trim55, AI182371, Ccl9, Defb43, Wfdc18, Defa17, Rnase4, Stat5a, Tkfc, Cebpg, Zc3hav1, Irf7, Tnfsf4, Rab27a, P2rx7, Nlrc5, Adcy7, Nek7, Prkdc, Tyrobp, Ifna5, Shfl, Crp,
Casr, Mmp12, Cited1, Ccr1, Krt16, Shmt2, Usp7, Lyplal1
